# Porphyria Cutanea Tarda

Organism: Homo sapiens
Source: Comparative Toxicogenomics Database

Marker or mechanism genes (4):
- HFE (homeostatic iron regulator): PMID 12622622
- UROD (uroporphyrinogen decarboxylase): PMID 12030801, 17360334
- CYP1A2 (cytochrome P450 family 1 subfamily A member 2): PMID 11153915
- CPOX (coproporphyrinogen oxidase): PMID 11831056

Identifier: MESH:D017119
